# autosomal recessive nonsyndromic deafness 67

Organism: Xenopus tropicalis
Source: Alliance of Genome Resources disease annotations
Evidence codes: IEA electronic annotation

An autosomal recessive nonsyndromic deafness that is characterized by prelingual onset with severe to profound, stable hearing loss and has material basis in mutation in the LHFPL5 gene on chromosome 6p21.

Associated genes (3):
- lhfpl4 (LHFPL tetraspan subfamily member 4): implicated via orthology, IEA based on Tmhs (Dme)
- XB5918805 (provisional ortholog of LHFPL tetraspan subfamily member 3): implicated via orthology, IEA based on Tmhs (Dme)
- lhfpl3 (LHFPL tetraspan subfamily member 3): implicated via orthology, IEA based on Tmhs (Dme)

Identifier: DOID:0110518
Synonyms: autosomal recessive deafness 67; AUTOSOMAL RECESSIVE NONSYNDROMIC HEARING LOSS 67; DFNB67; LHFPL5-RELATED CONDITION
Parent terms: is a autosomal recessive nonsyndromic deafness
